Organism: Danio rerio
Source: FishEnrichr library GO Biological Process GeneRIF Predicted zscore
Set type: genes predicted for the term from their co-expression with genes already linked to it

Genes (69):
sdc2, actc2, ldb3a, naca, lbx2, mthfd1b, tpm4a, ube2ia, eif2a, eif1axb, arhgap1, zeb1b, akt2, vdac2, rpl36, nppb, dtnba, rpl5a, rpl22, park7, rps19, sars1, shox2, hspb11, igfbp1a,
msrb3, dlst, kcnh6a, rock2a, lrrc39, cry4, gas6, mt2, iars1, ak2, gapdh, gdf6a, utp4, rpl22l1, tjp2b, smyd1b, nme2b.1, cdh2, atp6v0ca, polr1c, gfer, gpx4b, slc11a2, rab11a, tspan36,
ybx1, mustn1b, cct2, inppl1a, selenoh, tnnt2a, nppa, eif3ha, tars1, pes1, smyd5, trim63a, glrx3, ptger4a, hspb7, uqcrb, fzd2, gars1, rtn4a

Gene list: protein targeting to mitochondrion (GO:0006626)
